# GO0051575 5 deoxyribose 5 phosphate lyase activity

Organism: Homo sapiens
Source: miEAA, miRWalk GO mature

microRNAs (49):
hsa-let-7a-5p hsa-let-7b hsa-let-7b-5p hsa-let-7c hsa-let-7c-5p hsa-let-7d-5p hsa-let-7e hsa-let-7e-5p hsa-let-7f-5p hsa-let-7g hsa-let-7g-5p hsa-miR-100-5p hsa-miR-124-3p hsa-miR-125b-5p hsa-miR-128-3p hsa-miR-1301-3p hsa-miR-16-5p hsa-miR-181b-5p hsa-miR-185-5p hsa-miR-18a-3p hsa-miR-193b-3p hsa-miR-204-5p hsa-miR-221-3p hsa-miR-222-3p hsa-miR-26a-5p
hsa-miR-26b-5p hsa-miR-296-3p hsa-miR-30c-5p hsa-miR-324-3p hsa-miR-326 hsa-miR-331-3p hsa-miR-335-5p hsa-miR-34a-5p hsa-miR-34b-3p hsa-miR-34c-5p hsa-miR-370-3p hsa-miR-423-3p hsa-miR-484 hsa-miR-505-3p hsa-miR-615-3p hsa-miR-671-5p hsa-miR-7-5p hsa-miR-744-5p hsa-miR-760 hsa-miR-766-3p hsa-miR-877-3p hsa-miR-877-5p hsa-miR-941 hsa-miR-98-5p
